Set: STRADB human kinase ARCHS4 coexpression
Species: Homo sapiens
Database: Enrichr library ARCHS4 Kinases Coexp
Set type: genes whose expression correlates most with the named gene across public RNA-seq samples
Resource: http://amp.pharm.mssm.edu/archs4

Genes (299):
TESC, MYO1F, OR52K3P, MKRN1, CTSS, ANK1, DPEP2, UBB, ANTXRLP1, SNCA, ADIPOR1, FAM117A, TLR2, TANGO2, GMPR, SLC25A39, APOL6, HBQ1, HBG2, RP11-686D22.10, GFI1B, FAXDC2, THEMIS2, IL17RA, SPTA1,
GIMAP8, GLRX5, KLF1, GLT1D1, PARP14, ACHE, OR2W3, HBB, RIPOR2, GBP2, PSMF1, SHOC1, HBM, AC013264.1, ADGRE3, OGFRL1, CHST15, WIPF1, TSPO2, RIOK3, STK4, MARCHF2, ANKRD44, GPX1, TLCD4,
PLXNC1, TUT7, CEACAM3, PICALM, UBAP1, FCGR1BP, IL6R, SNAI3, CMAS, ST6GALNAC4, FGL2, NFAM1, UBR2, CXCR1, TBXAS1, GPR146, MBNL1, TMEM86B, FRAT2, CAT, HPS1, TBCEL, NCOA4, RNF123, CYP4F3,
RNF10, CGB2, PTPRJ, HEMGN, INSYN2B, NDEL1, SETX, MED25, CR1L, DYSF, FBXO9, FPR1, NFE2, MIMS2, CCNDBP1, FBXL5, SORL1, GABARAPL2, SIRPB2, UBE2D1, EPB41, MAX, TLR8, TLR4, PPP1R3B,
PLBD1, BSG, MBNL3, AC011290.5, LYL1, BTN3A1, DOCK11, AOAH, PPM1A, CDC34, ITM2B, RP11-329A14.1, LPIN2, USP12, VSIR, R3HDM4, THEM5, GBP5, PCGF5, CSF2RB, NPRL3, NUDT4B, SNX3, RILP, CFP,
ATM, BLVRB, KEL, MAPK14, FECH, RAD23A, TXNIP, VNN2, KAT2B, SOX6, OSBPL8, E2F2, GUCD1, HCK, GOLGA5P1, BPGM, TRIM58, ACAP2, RP11-686D22.3, LHX8, RASSF2, GYPA, FLI1, TRANK1, KLF3,
RP11-272L13.4, GUK1, GYPB, VCPIP1, OAZ1, LRRK2, XK, CA1, AGTPBP1, SHARPIN, SAMD9L, NIBAN1, HBA1, FPR2, GYPC, CCR3, RP3-395C13.1, DOCK8, YBX3, ABTB1, ITGA4, TLR6, NHSL2, DCAF12, PIM1,
HCG27, DPYD, SPTB, EIF2AK1, BAG1, PTPRC, SLC25A37, TENT5C, YPEL3, IFIT1B, JAML, DOCK2, CR1, STARD5, MAP2K3, UBE2H, ISCA1, MEGF9, HBD, TMCC2, HSD17B11, SSH2, AGO4, SIAH2, IGF2R,
RPIA, TAL1, VCF1, FKBP8, HAGH, JAZF1, FCGR3B, CNPPD1, GATA1, OPTN, HBA2, TMEM154, SMCHD1, TNFRSF10C, KY, NATD1, GVINP1, FOXO3, MPP1, RNF149, MARCHF8, ASCC2, HMBS, WDR26, RNF11,
XRN1, TRIM10, CLEC1B, MEFV, RESF1, C9orf78, YOD1, XPO6, CXCR2, KDM7A, PF4, TSPAN5, PRKCQ, UBXN6, MSRB1, OSBP2, NCF2, TLR1, NLRC4, ERMAP, GSPT1, BCL2L1, JAK2, E2F3P1, MAF1,
SMAP2, MXD1, LYST, SAMD9, RANBP10, PARP8, TMEM14EP, BNIP3L, MCTP2, TRAK2, XPO7, KLHDC2, MXI1, PLCL2, PHOSPHO1, TMEM140, NUDT4P2, FYB1, DDX60L, NSUN3, ARHGAP25, GCA, FBXO7, AHSP, ZER1,
SLC14A1, CPPED1, EPB42, ALDH5A1, TRIP12, RBM38, FOXO4, AQP9, LYN, MNDA, DMTN, SMIM1, P2RY13, SP3, PTCRA, PIP4K2A, CLEC12A, SPATA20P1, SELENBP1, MARF1, FRAT1, TCP11L2, USP15, SIGLEC5
